GO term: aggressive behavior
Species: Drosophila melanogaster
Database: Gene Ontology annotations
Description: A behavioral interaction between organisms in which one organism has the intention of inflicting physical damage on another individual.
Identifier: GO:0002118
Synonyms: aggression
Parent terms: is a behavior
Child terms with annotated genes: inter-male aggressive behavior (16)
Aspect: biological process
Evidence codes: IMP mutant phenotype

Genes annotated directly (5):
- CkIIalpha (casein kinase IIalpha): involved in, IMP PMID:28331058
- fru (fruitless): involved in, IMP PMID:18042702
- Rac2 (Rac2): involved in, IMP PMID:24488496
- Cyp6a20 (Cytochrome P450 6a20): involved in, IMP PMID:18408154
- Tbh (Tyramine beta hydroxylase): involved in, IMP PMID:19160504

Further genes annotated to more specific terms (15):
- CCKLR-17D1 (Cholecystokinin-like receptor at 17D1)
- ppk29 (pickpocket 29)
- twz (tiwaz)
- Rdl (Resistant to dieldrin)
- TkR86C (Tachykinin-like receptor at 86C)
- Mocs1 (Molybdenum cofactor synthesis 1)
- Dsk (Drosulfakinin)
- 5-HT1A (5-hydroxytryptamine (serotonin) receptor 1A)
- cin (cinnamon)
- Gug (Grunge)
- Ktl (Kctd12-like)
- TfAP-2 (Transcription factor AP-2)
- Tk (Tachykinin)
- Nlg2 (Neuroligin 2)
- tll (tailless)
